Organism: Danio rerio
Source: Alliance of Genome Resources curated wild-type expression
Aspect: zebrafish anatomy

Genes expressed here (8):
- myod1 (myogenic differentiation 1): (Pharyngula:Prim-25, RNA in situ) PMID:17007832; (Pharyngula:Prim-25, RNA in situ) PMID:19409884; 4 more
- unc45b (unc-45 myosin chaperone B): (Larval:Protruding-mouth, RNA in situ) PMID:17586488
- myog (myogenin): (Hatching:Long-pec, RNA in situ) PMID:19409884
- tnni1b (troponin I type 1b (skeletal, slow)): (Larval:Protruding-mouth, RNA in situ) PMID:19602390; (Larval:Day 4, RNA in situ) PMID:19602390
- myhz2 (myosin, heavy polypeptide 2, fast muscle specific): (Larval:Day 4, RNA in situ) PMID:23165295
- myf5 (myogenic factor 5): (Larval:Protruding-mouth, RNA in situ) PMID:19409884
- six1b (SIX homeobox 1b): (Pharyngula:Prim-15, RNA in situ) PMID:19409884; (Pharyngula:Prim-25, RNA in situ) PMID:19409884; 1 more
- thbs4b (thrombospondin 4b): (Larval:Protruding-mouth, immunohistochemistry) PMID:24941943

Structure: ventral rectus
Extraocular muscle that inserts at the scleral-corneal junction on the ventral side of the eye.  The insertion point of the ventral oblique and the ventral rectus overlap in adult fish. The ventral rectus is innervated by the oculomotor nerve.
Identifier: ZFA:0000457
Synonyms: inferior rectus; ventral recti
Parent terms: is a muscle; part of extraocular musculature
